Gene group: Cytosolic arginine-tcg transfer rnas (TRNA-C-ARG-TCG)
Species: Drosophila melanogaster
Database: FlyBase gene groups
Identifier: FBgg0000418
Parent terms: subgroup of Cytosolic arginine transfer rnas (TRNA-C-ARG)

Members (10):
tRNA:Arg-TCG-1-1, tRNA:Arg-TCG-2-1, tRNA:Arg-TCG-2-2, tRNA:Arg-TCG-2-3, tRNA:Arg-TCG-2-4, tRNA:Arg-TCG-3-1, tRNA:Arg-TCG-3-2, tRNA:Arg-TCG-3-3, tRNA:Arg-TCG-3-4, tRNA:Arg-TCG-4-1
